Organism: Macaca mulatta
Source: singleCellBase
Tissue: Brain

Markers, PMID 32424074 (22):
- DSCAM (DS cell adhesion molecule)
- PCP4 (Purkinje cell protein 4)
- TIAM1 (TIAM Rac1 associated GEF 1)
- NEU4 (neuraminidase 4)
- MOG (myelin oligodendrocyte glycoprotein)
- SMOC1 (SPARC related modular calcium binding 1)
- MBP (myelin basic protein)
- PDGFRA (platelet derived growth factor receptor alpha)
- GPNMB (glycoprotein nmb)
- CSPG4 (chondroitin sulfate proteoglycan 4)
- MOBP (myelin associated oligodendrocyte basic protein)
- VCAN (versican)
- TAC1 (tachykinin precursor 1)
- PTPRZ1 (protein tyrosine phosphatase receptor type Z1)
- SDC3 (syndecan 3)
- SLC17A7 (solute carrier family 17 member 7)
- FERMT1 (FERM domain containing kindlin 1)
- BCAN (brevican)
- APOD (apolipoprotein D)
- GPR17 (G protein-coupled receptor 17)
- GAD1 (glutamate decarboxylase 1)
- COL9A1 (collagen type IX alpha 1 chain)

Markers, PMID 32424074 (22):
CLDN11 NEUROD1 GAD2 CNP MAG CLDND1 QDPR MBP MOG APOD TF TMEM144 PPP1R14A DBNDD2 CNTN2 MOBP PCP4 SLC17A7 TIAM1 PLP1 RELN SPP1

Cell type: Oligodendrocytes, Brain
Subtypes: Oligodendrocyte progenitors
Papers: Single-cell-resolution transcriptome map of Human, chimpanzee, bonobo, and macaque brains
